# DNA translocase activity

Organism: Rattus norvegicus
Source: Gene Ontology annotations
Aspect: molecular function
Evidence codes: IBA biological aspect of ancestor; IEA electronic annotation; ISO sequence orthology

Generation of movement along a single- or double-stranded DNA molecule, driven by ATP hydrolysis.

Genes annotated directly (4):
- Ercc6l (ERCC excision repair 6 like, spindle assembly checkpoint helicase): enables, IBA; IEA; ISO
- Hltf (helicase-like transcription factor): enables, ISO
- Fbh1 (F-box DNA helicase 1): enables, ISO
- Rad54b (RAD54 homolog B): enables, IEA; ISO

Identifier: GO:0015616
Parent terms: is a ATP-dependent activity, acting on DNA
